Organism: Sus scrofa
Source: Gene Ontology annotations
Aspect: molecular function
Evidence codes: IBA biological aspect of ancestor; IEA electronic annotation

Genes annotated directly (3):
- CDK5R1 (cyclin dependent kinase 5 regulatory subunit 1): enables, IEA; IBA
- CDK5R2 (cyclin dependent kinase 5 regulatory subunit 2): enables, IEA; IBA
- CCNT1 (cyclin T1): enables, IBA; IEA

Genes annotated directly: enables, IBA (7):
- CCNYL1 (cyclin Y like 1)
- A0A8W4FNH2
- CCNT2 (cyclin T2)
- CCNK (cyclin K)
- A0A286ZHX0
- CKS2 (CDC28 protein kinase regulatory subunit 2)
- CKS1B (CDC28 protein kinase regulatory subunit 1B)

Genes annotated directly: enables, IEA (4):
CCND1 CCND2 CCND3 MNAT1

GO term: cyclin-dependent protein serine/threonine kinase activator activity
Binds to and increases the activity of a cyclin-dependent protein serine/threonine kinase.
Identifier: GO:0061575
Parent terms: is a cyclin-dependent protein serine/threonine kinase regulator activity; is a protein serine/threonine kinase activator activity
